GO term: sulfation
Species: Arabidopsis thaliana
Database: Gene Ontology annotations
Description: The addition of a sulfate group to a molecule.
Identifier: GO:0051923
Synonyms: sulfonation; sulfur addition; sulphation; sulphur addition
Parent terms: is a sulfur compound metabolic process
Aspect: biological process
Evidence codes: IBA biological aspect of ancestor

Genes annotated directly: involved in, IBA (17):
- AT2G03750 (P-loop containing nucleoside triphosphate hydrolases superfamily protein)
- AT2G03770 (P-loop containing nucleoside triphosphate hydrolases superfamily protein)
- AT2G27570 (P-loop containing nucleoside triphosphate hydrolases superfamily protein)
- AT3G45070 (P-loop containing nucleoside triphosphate hydrolases superfamily protein)
- AT3G45080 (P-loop containing nucleoside triphosphate hydrolases superfamily protein)
- AT4G26280 (P-loop containing nucleoside triphosphate hydrolases superfamily protein)
- AT5G43690 (P-loop containing nucleoside triphosphate hydrolases superfamily protein)
- SOT12 (sulfotransferase 12)
- SOT16 (sulfotransferase 16)
- SOT17 (sulfotransferase 17)
- SOT18 (desulfo-glucosinolate sulfotransferase 18)
- SOT7 (sulfotransferase 7)
- ST2A (sulfotransferase 2A)
- ST2B (sulfotransferase 2B)
- ST4A (sulfotransferase 4A)
- ST4B (sulfotransferase 4B)
- ST4C (sulfotransferase 4C)
